Organism: Homo sapiens
Source: Probes & Drugs

Targets (4):
- S1PR1 (sphingosine-1-phosphate receptor 1): biochemical pActivity 7.63; cellular pActivity 9.48
- S1PR3 (sphingosine-1-phosphate receptor 3): biochemical pActivity 7.79; cellular pActivity 8.6
- S1PR4 (sphingosine-1-phosphate receptor 4): biochemical pActivity 6.86; cellular pActivity 7.73
- S1PR5 (sphingosine-1-phosphate receptor 5): biochemical pActivity 5.7; cellular pActivity 8.94

Compound: FTY720 (R)-Phosphate
